Organism: Homo sapiens
Source: Human Protein Atlas

Genes (3):
- PDYN (prodynorphin)
- PENK (proenkephalin)
- POMC (proopiomelanocortin)

Gene class: Endorphin
